Organism: Macaca mulatta
Source: Gene Ontology annotations
Aspect: molecular function
Evidence codes: IEA electronic annotation

Genes annotated directly (1):
- CMTR2: enables, IEA

GO term: methyltransferase cap2 activity
Catalysis of the reaction: a 5'-end (N(7)-methyl 5'-triphosphoguanosine)-(2'-O-methyl-ribonucleoside)-(ribonucleotide) in mRNA or snRNA + S-adenosyl-L-methionine = a 5'-end (N(7)-methyl 5'-triphosphoguanosine)-(2'-O-methyl-ribonucleoside)-(2'-O-methyl-ribonucleotide) in mRNA or snRNA + S-adenosyl-L-homocysteine + H+. This activity catalyzes the methylation of the ribose on the second transcribed nucleotide of mRNAs and snRNAs.
Identifier: GO:0120550
Synonyms: cap2-MTase activity
Parent terms: is a O-methyltransferase activity; is a RNA methyltransferase activity
